Compound: ZOTIRACICLIB
Species: Homo sapiens
Database: Probes & Drugs

Targets (63):
- ROCK1 (Rho associated coiled-coil containing protein kinase 1): biochemical pActivity 4.0
- CDK5R1 (cyclin dependent kinase 5 regulatory subunit 1): biochemical pActivity 8.4
- MAPK9 (mitogen-activated protein kinase 9): biochemical pActivity 5.64
- MAP4K2 (mitogen-activated protein kinase kinase kinase kinase 2): biochemical pActivity 5.87
- PRKCD (protein kinase C delta): biochemical pActivity 6.0
- MAPK15 (mitogen-activated protein kinase 15): biochemical pActivity 5.97
- CDK9 (cyclin dependent kinase 9): inhibitor; biochemical pActivity 8.52
- JAK2 (Janus kinase 2): inhibitor; biochemical pActivity 7.43
- CDK1 (cyclin dependent kinase 1): inhibitor; biochemical pActivity 8.05; drug target
- FER (FER tyrosine kinase): biochemical pActivity 5.77
- CSF1R (colony stimulating factor 1 receptor): inhibitor; biochemical pActivity 7.57
- ADCK1 (aarF domain containing kinase 1): biochemical pActivity 7.64
- GSK3B (glycogen synthase kinase 3 beta): biochemical pActivity 6.35
- CCNB1 (cyclin B1): biochemical pActivity 8.05
- CDK7 (cyclin dependent kinase 7): biochemical pActivity 6.88
- MAPK8 (mitogen-activated protein kinase 8): biochemical pActivity 5.84
- PRKD3 (protein kinase D3): biochemical pActivity 6.25
- SLK (STE20 like kinase): biochemical pActivity 5.2
- FLT3 (fms related receptor tyrosine kinase 3): inhibitor; biochemical pActivity 7.48; cellular pActivity 7.46
- MAP4K3 (mitogen-activated protein kinase kinase kinase kinase 3): biochemical pActivity 6.07
- PRKD2 (protein kinase D2): biochemical pActivity 6.32
- CYP2D6 (cytochrome P450 family 2 subfamily D member 6 (gene/pseudogene)): biochemical pActivity 6.02
- CCNE1 (cyclin E1): biochemical pActivity 8.1; cellular pActivity 8.31
- STK3 (serine/threonine kinase 3): biochemical pActivity 6.51
- ABL1 (ABL proto-oncogene 1, non-receptor tyrosine kinase): biochemical pActivity 4.49
- CCNA1 (cyclin A1): biochemical pActivity 7.89
- CDK2 (cyclin dependent kinase 2): inhibitor, modulator; biochemical pActivity 8.1; cellular pActivity 6.89
- STK4 (serine/threonine kinase 4): biochemical pActivity 5.74
- CDK16 (cyclin dependent kinase 16): biochemical pActivity 7.46
- CDK6 (cyclin dependent kinase 6): biochemical pActivity 5.8
- PKN2 (protein kinase N2): biochemical pActivity 6.85
- CSNK1D (casein kinase 1 delta): biochemical pActivity 5.62
- TAOK2 (TAO kinase 2): biochemical pActivity 5.97
- TAOK1 (TAO kinase 1): biochemical pActivity 5.67
- CDK5 (cyclin dependent kinase 5): inhibitor; biochemical pActivity 8.4
- PRKCB (protein kinase C beta): biochemical pActivity 5.36
- ROCK2 (Rho associated coiled-coil containing protein kinase 2): biochemical pActivity 4.23
- FECH (ferrochelatase): biochemical pActivity 6.61
- TAOK3 (TAO kinase 3): biochemical pActivity 5.54
- CCNA2 (cyclin A2): biochemical pActivity 7.89
- TYK2 (tyrosine kinase 2): inhibitor; biochemical pActivity 7.85
- ERCC2 (ERCC excision repair 2, TFIIH core complex helicase subunit): biochemical pActivity 6.5
- PKN1 (protein kinase N1): biochemical pActivity 5.77
- GSK3A (glycogen synthase kinase 3 alpha): biochemical pActivity 6.24
- LCK (LCK proto-oncogene, Src family tyrosine kinase): inhibitor
- MNAT1 (MNAT1 component of CDK activating kinase): cellular pActivity 7.98
- RET (ret proto-oncogene): biochemical pActivity 4.66
- FYN (FYN proto-oncogene, Src family tyrosine kinase): inhibitor
- CDC42BPB (CDC42 binding protein kinase beta): biochemical pActivity 4.33
- CCNH (cyclin H): cellular pActivity 7.98
- CDK12 (cyclin dependent kinase 12): biochemical pActivity 5.25
- CSNK2A2 (casein kinase 2 alpha 2): biochemical pActivity 5.64
- PRKCA (protein kinase C alpha): biochemical pActivity 6.05
- SIK3 (SIK family kinase 3): biochemical pActivity 5.89
- IRAK3 (interleukin 1 receptor associated kinase 3): biochemical pActivity 6.54
- CDK3 (cyclin dependent kinase 3): biochemical pActivity 8.1; cellular pActivity 8.31
- CCNK (cyclin K): biochemical pActivity 8.52
- MAP4K5 (mitogen-activated protein kinase kinase kinase kinase 5): biochemical pActivity 5.29
- JAK1 (Janus kinase 1): inhibitor; biochemical pActivity 7.23
- EGFR (epidermal growth factor receptor): biochemical pActivity 4.1
- MAPK7 (mitogen-activated protein kinase 7): biochemical pActivity 7.37
- STK10 (serine/threonine kinase 10): biochemical pActivity 5.0
- DYRK1A (dual specificity tyrosine phosphorylation regulated kinase 1A): biochemical pActivity 5.25
